# long-chain fatty acid metabolic process

Organism: Schizosaccharomyces pombe
Source: Gene Ontology annotations
Aspect: biological process
Evidence codes: IBA biological aspect of ancestor; NAS non-traceable author statement

The chemical reactions and pathways involving a long-chain fatty acid. A long-chain fatty acid has an aliphatic tail containing 13 to 22 carbons.

Genes annotated directly (3):
- lcf1 (long-chain-fatty-acid-CoA ligase Lcf1): involved in, IBA
- lcf2 (long-chain-fatty-acid-CoA ligase): involved in, IBA
- myr1 (N-myristoyltransferase 1): involved in, NAS

Further genes annotated to more specific terms (4):
fas1, fas2, lsd90, SPOM_SPBPJ4664.05

Identifier: GO:0001676
Synonyms: long-chain fatty acid metabolism
Parent terms: is a fatty acid metabolic process
Child terms with annotated genes: long-chain fatty acid catabolic process (1); long-chain fatty acid biosynthetic process (3)
